Gene set: PMP1
Species: Saccharomyces cerevisiae
Database: YeastEnrichr library PPI Hubs BioGRID 2018
Set type: interaction partners of the named gene

Genes (156):
AAT2, ACC1, ACO1, ACS2, ACT1, ADE3, ADE5, ADH1, AHA1, ALG5, ARB1, ARO1, ARO10, ASC1, ASN1, BFR1, BSD2, BUL2, CAN1, CCR4, CCT8, CDC19, CDC39, CDC60, CHA1,
CHC1, CLU1, COP1, CPA2, CPR6, CSC1, DED1, DHH1, DPH6, DPS1, DUR1, EFT1, ELO3, EMW1, ERD1, ERV29, FAA1, FAA4, FAS1, FAS2, FKS1, GAS4, GFA1, GLN1, GPD1,
GPI8, GUS1, HIS4, HOM2, HSC82, HSP104, HSP82, IDH2, IFA38, ILS1, ILV2, ILV5, KAR2, KGD1, KRS1, LEU1, LEU4, LSM1, MCM3, MCM4, MCM5, MCM6, MES1, MET10, MET5,
MET6, MKT1, MPT5, MRN1, MYO2, MYO5, NAB6, NAM7, NEW1, NOG1, NUP188, OLA1, OXP1, PAB1, PAT1, PDC1, PET9, PFK1, PFK2, PMA1, POM33, PRT1, PSA1, PUF3, PUP2,
PYC1, PYC2, RET2, RFC2, RLI1, RNR1, RPA135, RPA190, RPB2, RPL8A, RPN1, RPN2, RPO21, RPP0, RPS3, RPT6, SAM2, SAN1, SBP1, SCP160, SEC18, SEC21, SEC26, SEC27, SHR3,
SLF1, SSA1, SSA2, SSA4, SSB1, SSB2, SSC1, SSE1, SSZ1, STI1, SUP35, SYS1, TCB1, TDH2, TEF1, THS1, TIF4631, TRP5, TUP1, UBI4, URA2, URA3, URA7, VAS1, VMA1,
VPS1, XRN1, YDR341C, YEF3, YHR020W, YPK1
